Relations of Homo sapiens CLCA4 in curated interaction databases, through Pathway Commons

CLCA4 interacts with AQP2 (BioGRID) [PMID 32296183]; BDKRB2 (IntAct/BioGRID) [PMID 28298427]; ELOVL4 (BioGRID) [PMID 32296183]; ERGIC3 (BioGRID) [PMID 32296183]; FAM209A (BioGRID) [PMID 32296183]; FCER1G (BioGRID) [PMID 32296183]; FKBP7 (BioGRID) [PMID 32296183]; GPR42 (BioGRID) [PMID 32296183]; LMNA (BioGRID) [PMID 24623722]; MCFD2 (BioGRID) [PMID 32296183]; MGST3 (BioGRID) [PMID 32296183]; PANX1 (BioGRID) [PMID 32296183]; RETREG3 (BioGRID) [PMID 32296183]; SCN3B (BioGRID) [PMID 32296183]; SLC22A23 (BioGRID) [PMID 32296183]; SLC35E2A (BioGRID) [PMID 32296183]; SLC39A2 (BioGRID) [PMID 32296183]; SLC39A7 (BioGRID) [PMID 32296183]; SPN (BioGRID) [PMID 32296183]; SRRT (BioGRID) [PMID 33961781]; THAP4 (BioGRID) [PMID 32296183]; TMEM154 (BioGRID) [PMID 32296183]; TMEM179B (BioGRID) [PMID 32296183]; TMEM51 (BioGRID) [PMID 32296183].